# Chloasma

Organism: Homo sapiens
Source: DisGeNET, all sources
Class: Disease or Syndrome

Score 0.3 or more (1):
ALDH2

Score below 0.1, mostly text-mined (24):
- TYR (tyrosinase)
- EGF (epidermal growth factor)
- MITF (melanocyte inducing transcription factor)
- POMC (proopiomelanocortin)
- ARG2 (arginase 2)
- CFTR (CF transmembrane conductance regulator)
- DNMT1 (DNA methyltransferase 1)
- SLC26A3 (solute carrier family 26 member 3)
- MLANA (melan-A)
- MC1R (melanocortin 1 receptor)
- NOS2 (nitric oxide synthase 2)
- PDZK1 (PDZ domain containing 1)
- PGR (progesterone receptor)
- SLC25A3 (solute carrier family 25 member 3)
- REG1A (regenerating family member 1 alpha)
- SFRP2 (secreted frizzled related protein 2)
- VEGFA (vascular endothelial growth factor A)
- WNT1 (Wnt family member 1)
- PTPRU (protein tyrosine phosphatase receptor type U)
- WIF1 (Wnt inhibitory factor 1)
- SEC14L2 (SEC14 like lipid binding 2)
- ISYNA1 (inositol-3-phosphate synthase 1)
- NAT10 (N-acetyltransferase 10)
- SFXN1 (sideroflexin 1)

UMLS: C0025218
